Organism: Homo sapiens
Source: Enrichr library PFOCR Pathways 2023
Set type: genes read from a pathway figure of a published paper
Resource: https://pfocr.wikipathways.org/

Genes (11):
EYA1 FOXD1 GATA3 GDNF LHX1 PAX2 PAX8 RET SIX1 SIX2 WT1

Set: PMC7199433 F1
Study: PMC7199433
